Organism: Homo sapiens
Source: Harmonizome dataset PFOCR Pathway Figure Associations 2024
Set type: pathway
Association: protein-pathway associations extracted from figures in published literature
Measurement: association by literature curation

Genes (7):
BRAF, DAAM1, DUSP2, ENTPD1, RASSF4, SELE, TMEFF2

Set: PMC3155176__F4
FRAM Is Characterized by Increased Signaling of the BRAF/MEK/ERK Pathway(A) IPA analysis led to the generation of a gene-interaction network of genes differentially expressed in patients (Pathway Figure Optical Character Recognition, )
Study: PMC3155176
Link: https://pfocr.wikipathways.org/figures/PMC3155176__F4.html
